# GO0001889 liver development

Organism: Homo sapiens
Source: miEAA, miRWalk GO mature

microRNAs (156):
hsa-miR-155-5p, hsa-miR-497-5p, hsa-miR-185-5p, hsa-miR-134-5p, hsa-miR-374a-5p, hsa-let-7f-5p, hsa-miR-29b-3p, hsa-miR-183-5p, hsa-miR-125a-5p, hsa-miR-205-5p, hsa-miR-16-1-3p, hsa-miR-149-5p, hsa-miR-125b-5p, hsa-let-7b, hsa-miR-1303, hsa-miR-196a-5p, hsa-miR-18a-5p, hsa-miR-365a-3p, hsa-miR-106b-5p, hsa-miR-301a-3p, hsa-miR-199a-3p, hsa-miR-181c-5p, hsa-miR-503-5p, hsa-miR-20a-5p, hsa-miR-101-3p,
hsa-miR-34a-5p, hsa-miR-370-3p, hsa-miR-449b-5p, hsa-miR-302a-3p, hsa-miR-340-5p, hsa-miR-23a-3p, hsa-miR-302c-3p, hsa-miR-7-5p, hsa-miR-25-3p, hsa-miR-374b-5p, hsa-miR-26a-5p, hsa-miR-218-5p, hsa-miR-92b-3p, hsa-miR-133b, hsa-miR-223-3p, hsa-miR-342-5p, hsa-miR-15a-5p, hsa-miR-192-5p, hsa-miR-24-3p, hsa-miR-34b-5p, hsa-miR-200b-3p, hsa-miR-20a-3p, hsa-miR-30a-3p, hsa-let-7d-5p, hsa-miR-34c-5p,
hsa-miR-93-3p, hsa-miR-1260b, hsa-miR-148b-3p, hsa-miR-520b-3p, hsa-miR-98-5p, hsa-miR-331-3p, hsa-miR-99b-5p, hsa-miR-130a-3p, hsa-miR-769-3p, hsa-miR-342-3p, hsa-miR-30a-5p, hsa-let-7b-5p, hsa-miR-877-3p, hsa-miR-27a-3p, hsa-miR-194-5p, hsa-miR-10a-5p, hsa-miR-296-5p, hsa-miR-93-5p, hsa-miR-19b-1-5p, hsa-miR-3176, hsa-miR-423-5p, hsa-miR-29c-3p, hsa-miR-193b-3p, hsa-miR-204-5p, hsa-miR-191-5p,
hsa-miR-103a-3p, hsa-miR-130b-5p, hsa-miR-562, hsa-miR-615-3p, hsa-miR-652-3p, hsa-miR-181b-5p, hsa-miR-200c-3p, hsa-miR-133a-3p, hsa-miR-15b-5p, hsa-miR-335-5p, hsa-miR-10b-5p, hsa-miR-320a-3p, hsa-miR-222-3p, hsa-miR-132-3p, hsa-miR-138-5p, hsa-miR-524-5p, hsa-let-7e-5p, hsa-miR-31-5p, hsa-miR-532-3p, hsa-miR-302b-3p, hsa-miR-19b-3p, hsa-miR-124-3p, hsa-miR-590-3p, hsa-miR-195-5p, hsa-miR-429,
hsa-miR-122-5p, hsa-miR-100-5p, hsa-miR-9-5p, hsa-miR-1229-3p, hsa-miR-150-5p, hsa-miR-296-3p, hsa-miR-182-5p, hsa-miR-484, hsa-miR-130b-3p, hsa-miR-214-3p, hsa-miR-744-5p, hsa-miR-92a-3p, hsa-miR-877-5p, hsa-miR-19a-3p, hsa-miR-186-5p, hsa-miR-23b-3p, hsa-miR-320c, hsa-miR-361-5p, hsa-miR-26b-5p, hsa-miR-21-5p, hsa-miR-181a-5p, hsa-miR-302d-3p, hsa-miR-34b-3p, hsa-miR-625-5p, hsa-miR-375-3p,
hsa-miR-22-3p, hsa-miR-30c-5p, hsa-miR-140-5p, hsa-miR-338-3p, hsa-let-7a-5p, hsa-miR-106a-5p, hsa-miR-324-5p, hsa-miR-206, hsa-miR-424-5p, hsa-miR-1226-3p, hsa-miR-199b-5p, hsa-miR-181d-5p, hsa-miR-193a-5p, hsa-miR-151a-3p, hsa-miR-128-3p, hsa-miR-1-3p, hsa-miR-96-5p, hsa-miR-200a-3p, hsa-miR-324-3p, hsa-miR-1301-3p, hsa-miR-107, hsa-miR-378a-3p, hsa-miR-449a, hsa-miR-17-5p, hsa-miR-16-5p,
hsa-miR-425-5p, hsa-miR-215-5p, hsa-let-7c-5p, hsa-miR-423-3p, hsa-miR-221-3p, hsa-miR-33a-5p
